# succinate-semialdehyde dehydrogenase (NAD+) activity

Organism: Homo sapiens
Source: Gene Ontology annotations
Aspect: molecular function
Evidence codes: EXP inferred from experiment; IBA biological aspect of ancestor; IDA direct assay; IEA electronic annotation; ISS sequence or structural similarity

Catalysis of the reaction: succinate semialdehyde + NAD+ + H2O = succinate + NADH + H+.

Genes annotated directly (2):
- ALDH2 (aldehyde dehydrogenase 2 family member): enables, IEA
- ALDH5A1 (aldehyde dehydrogenase 5 family member A1): enables, EXP PMID:12208142; EXP PMID:14635103; IDA PMID:16199352; EXP PMID:19300440; 4 more

Identifier: GO:0004777
Parent terms: is a aldehyde dehydrogenase (NAD+) activity; is a succinate-semialdehyde dehydrogenase [NAD(P)+] activity
